# PMC5309296-18 2016 2401 MOESM3 ESM.xlsx-NFE2L2-Unnamed 0 NFE2L2

Organism: Homo sapiens
Source: Enrichr library Rummagene transcription factors
Set type: gene sets mined from supplementary tables of open-access papers
Resource: https://rummagene.com/

Genes (15):
ABCC4, GCLM, ABCC3, CES1, ABCC6, HMOX1, CES1P1, ABCC2, NQO2, EPHX1, SRXN1, NQO1, ABCG2, GSTP1, GCLC

Study: PMC5309296
